Organism: Rattus norvegicus
Source: Gene Ontology annotations
Aspect: biological process
Evidence codes: IDA direct assay; IMP mutant phenotype

Genes annotated directly (3):
- Ntsr1 (neurotensin receptor 1): involved in, IDA PMID:12869647
- Grk2 (G protein-coupled receptor kinase 2): involved in, IMP PMID:20705669
- Arrb1 (arrestin, beta 1): involved in, IMP PMID:20705669

Further genes annotated to more specific terms (7):
P2ry1 Gper1 Pou1f1 Plcd1 Lhcgr Myh9 P2ry6

GO term: regulation of inositol trisphosphate biosynthetic process
Any process that modulates the frequency, rate or extent of the chemical reactions and pathways resulting in the formation of inositol trisphosphate.
Identifier: GO:0032960
Synonyms: regulation of inositol trisphosphate anabolism; regulation of inositol trisphosphate biosynthesis; regulation of inositol trisphosphate formation; regulation of inositol trisphosphate synthesis; regulation of IP3 biosynthesis; regulation of IP3 biosynthetic process
Parent terms: is a regulation of inositol phosphate biosynthetic process
Regulates: regulates inositol trisphosphate biosynthetic process
Child terms with annotated genes: positive regulation of inositol trisphosphate biosynthetic process (7)
